Organism: Homo sapiens
Source: Harmonizome dataset GO Biological Process Annotations 2023
Set type: biological process
Association: gene-biological process associations from curated gene annotations
Measurement: association by literature curation

Genes (60):
NDUFA13, NDUFA5, UQCRC2, MTFR2, NDUFB8, ATP5F1D, NDUFV2, UQCRB, NDUFB3, NDUFB4, NIPSNAP2, SDHC, NDUFS1, SIRT3, NDUFB2, NDUFB9, C2orf69, NDUFB6, NDUFS4, CHCHD10, NDUFB11, NDUFS5, NDUFV1, ME3, NDUFA6,
NDUFS2, NDUFS6, NDUFS7, NDUFB10, TEFM, MDH2, NDUFA1, OXA1L, NDUFA9, SLC25A14, NDUFS3, SDHB, MTFR1, NDUFA12, NDUFC1, SURF1, NDUFB7, BLOC1S1, NDUFC2, NDUFA3, UQCRC1, NDUFB1, NDUFB5, SLC25A51, NDUFA10,
MTFR1L, NDUFA2, NDUFAB1, NDUFA11, UQCRH, NDUFV3, ATP5F1C, NDUFA8, NDUFS8, NDUFA7

Gene set: aerobic respiration
The enzymatic release of energy from inorganic and organic compounds (especially carbohydrates and fats) which requires oxygen as the terminal electron acceptor. (Gene Ontology, GO_0009060)
Link: http://amigo.geneontology.org/amigo/term/GO_0009060
